combined oxidative phosphorylation deficiency 40
Rattus norvegicus, Alliance of Genome Resources disease annotations

A combined oxidative phosphorylation deficiency that has material basis in homozygous or compound heterozygous mutation in the QRSL1 gene on chromosome 6q21.

Identifier: DOID:0112117
Synonyms: COXPD40; QRSL1-related COXPD; QRSL1-RELATED DISORDER
Parent terms: is a autosomal recessive disease; is a combined oxidative phosphorylation deficiency
Evidence codes: IEA electronic annotation

Associated genes (1):
- Qrsl1 (glutaminyl-tRNA amidotransferase subunit QRSL1): implicated via orthology, IEA based on QRSL1 (Hsa)
